microRNA set: positive regulation of osteoblast differentiation (GO:0045669)
Species: Homo sapiens
Database: miEAA, GO Annotations mature

microRNAs (7):
- hsa-miR-200c-3p
- hsa-miR-20a-5p
- hsa-miR-20b-5p
- hsa-miR-21-5p
- hsa-miR-210-3p
- hsa-miR-27a-3p
- hsa-miR-548d-5p
